Organism: Rattus norvegicus
Source: Reactome, Enrichment Map gene sets
Note: members projected from human orthologs

Genes (2):
- Nos3 (nitric oxide synthase 3)
- Nosip (nitric oxide synthase interacting protein)

Pathway: NOSIP mediated eNOS trafficking
Identifier: R-RNO-203754.1
